Organism: Homo sapiens
Source: Enrichr library Orphanet Augmented 2021
Set type: genes associated with a disease
Resource: http://www.orphadata.org/

Genes (115):
ABI3BP ACTA2 ADAM33 ADAMTS12 ADAMTS5 ADAMTSL1 ADGRL4 ANGPTL2 ANTXR1 ASPN BGN BICC1 C1QTNF5 C1R C1S CALD1 CAVIN1 CCDC80 CCN2 CCN4 CDH11 COL12A1 COL14A1 COL15A1 COL16A1
COL1A1 COL1A2 COL3A1 COL4A1 COL4A2 COL5A1 COL5A2 COL6A3 CRYAB CXCL12 DCN DDR2 DKK3 DPT ECM2 EDNRA EFEMP1 EFEMP2 ELN FAP FAT4 FBLN1 FBN1 FBXL7 FGF7
FIBIN FMOD FN1 FNDC1 FOXE3 FSTL1 GJA1 GLT8D2 HSPB6 IGFBP5 ISLR ITGBL1 LAMA2 LAMA4 LHFPL6 LMOD1 LOX LTBP2 LUM MAMDC2 MAT2A MEDAG MFAP4 MFAP5 MMP2
MRGPRF MXRA5 MYH11 MYLK NID2 NNMT PALLD PAMR1 PAPPA PARVA PCDH18 PDGFRA PDGFRB PLSCR4 PODN POSTN PRKG1 PRRX1 RBMS3 SGCD SLIT3 SMAD3 SMAD4 SNAI2 SRPX2
SSC5D SULF1 SVEP1 TAGLN TEK TGFB2 TGFB3 TGFBR1 TGFBR2 THBS2 THY1 TIMP3 TMEM47 TNC TPM1

Gene set: Familial thoracic aortic aneurysm and aortic dissection ORPHA:91387
